Disease: nuclear type mitochondrial complex I deficiency 28
Species: Homo sapiens
Database: Alliance of Genome Resources disease annotations
Description: A nuclear type mitochondrial complex I deficiency that has material basis in homozygous or compound heterozygous mutation in the NDUFA13 gene on chromosome 19p13.11.
Identifier: DOID:0112095
Synonyms: MC1DN28
Parent terms: is a autosomal recessive disease; is a nuclear type mitochondrial complex I deficiency
Evidence codes: IAGP association of genotype and phenotype

Associated genes (1):
- NDUFA13 (NADH:ubiquinone oxidoreductase subunit A13): implicated, IAGP
